Organism: Homo sapiens
Source: ChEA3 tissue library, liver
Content: genes co-expressed with the factor in samples of this tissue

Co-expressed genes (300):
CSF1R, SLC15A3, CD163, SPI1, NFAM1, HK3, FGD2, NCF1, VSIG4, WAS, C1QC, IRS2, IGHV3-7, NCF1B, CFP, APOBR, CEBPB, OSCAR, MGAT1, OTUD1, IGHV3-72, LRRC25, C5AR1, HCK, CH17-60O17.7,
IGHA2, MMP9, LILRB2, KLF2, IGHG2, MMP25, RP11-1166P10.8, PRRT4, IGHJ3P, IGHV3-47, NCF1C, IGHV3-71, ELANE, LTF, DEFA1B, TNK2, IGHM, SLC11A1, CTSG, KLF4, CEBPE, AZU1, CFAP144P2, MLNR, DEFA3,
SIGLEC1, IGHV3OR16-9, PRTN3, RETN, IGHV3-54, OSM, NLRP3, DEFA1, IGHJ3, IGHV3-23, OR2B11, PRAM1, PGLYRP1, RIN3, CA1, FPR1, MTCYBP22, C3AR1, IGHV3-35, DOK3, IL1B, GPR84, MPO, DEFA4, NOD2,
GPR132, LILRB3, IL1R2, NCF4, ITGAX, IGHJ2P, IGHA1, FMNL1, SLC38A9, IGHJ1, MMP8, EGR4, FOSB, IGHV3-19, CD83, IGHV4-4, FBXL14, BPI, EGR1, CEACAM4, IGLV8-61, IGHV3-6, IGLV7-43, IGHV5-51, IGHV3-76,
IGHV3-25, C1QB, ARHGAP4, F8A2, IGLV3-6, PLEKHO2, IGHV3-66, IGLV10-54, EBI3, IGHV3-38, RP11-192H23.4, ADORA2A, RP11-229P13.27, NLRP6, ITGAM, MS4A4A, IGHJ2, FRAT1, C15orf40, IGHJ4, FPR2, RAB44, C1QA, SIGLEC5, IGHV3-15,
LLNLF-173C4.2, JUN, CCL3L3, FUT7, SEMA4A, IGLV3-27, CH17-224D4.2, LAIR1, IGHV3-41, CYBB, PLCB2, FCAR, ACP5, IGHV3-60, IGHJ5, CH17-212P11.4, LMTK1, CTB-14A14.1, RNF144B, HLX, RASGRP4, IGHV3OR16-16, AC018755.18, LILRB5, IGHV2OR16-5,
GMIP, THBD, NTNG2, GPR15, FCGRT, EMILIN2, IGKV7-3, ICAM3, CLEC7A, GFRA2, AC136616.2, TLNRD1, CLEC4E, CMKLR1, TNFRSF1B, IGLJ3, IGHV1-45, HSPA7, FOLR2, NCF2, CYTH4, IL17RA, SLC37A2, GAA, RP1-85D24.3,
PTAFR, IGHV3-74, RP11-398A8.2, JCHAIN, TNF, MARCO, ARRB2, ADAMTSL4, FOLR3, IGHV3-52, USF2, GPNMB, DNASE2, AC010184.1, CCDC88B, LILRB4, CTSS, KCNAB2, CTSF, RELT, DYSF, RGS19, HLA-DPA2, TAMALIN, CTSZ,
CCR2, LL22NC03-88E1.18, MRC1, RP1-229K20.5, IGKV2-30, MKNK2, MEFV, TNFRSF14, PER1, IGHV3-75, CSF3R, MCOLN1, MAN1C1, CD68, IGLV3-9, TNFAIP3, IFI30, MS4A3, IQSEC1, IL10, IGKV2-24, MS4A6A, ADA2, KNOP1P3, IL17RC,
AKNA, IGLV2-18, CCR1, TYMP, ACOD1, SIGLEC9, CSF2RB, MZB1, IGHV3OR16-13, FES, ELL, IGHV3-62, IGHEP1, TRIM77BP, CXCR1, ATG2A, TLR8, POU2AF1, ENPP1, IGHD3-22, PLK3, NRROS, MAP1S, RP11-644F5.17, TRPM2,
CYP2D6, FAM157A, SERPINB10, ARAP1, DEFB4A, TREM2, LYVE1, PILRA, RP11-326K13.2, VAV1, NAPSB, IGHV3-43, NR4A1, IGHV3-63, LAPTM5, RP5-892F13.2, SLC8B1, RP11-361F19.1, IGHV3OR15-7, FBRSL1, IRF5, ZCCHC13, TICAM1, MARK2P14, OR1I1,
SH2B2, JAK3, FCN1, CIMAP1B, CYP27A1, CTD-3187F8.15, AGAP2, GPR27, LIME1, IGHV4-34, MXD1, PKLR, SLC66A2, STX11, IGKV1D-27, LCP2, SLC22A1, ABTB1, RNASE6, CDSN, MRGPRE, CD4, IGLV3-12, IGKV4-1, CCL3L1

Transcription factor: MAFB (MAF bZIP transcription factor B)
